Therapeutic Target Database, clinical trial target

Drugs by highest clinical status
Phase 2: Dapansutrile (inhibitor)
Phase 1: BMS-986299; Selnoflast
Investigative: MCC950 (inhibitor)

Function: In response to pathogens and other damage-associated signals, initiates the formation of the inflammasome polymeric complex, made of NLRP3, PYCARD and CASP1 (and possibly CASP4 and CASP5). Recruitment of proCASP1 to the inflammasome promotes its activation and CASP1-catalyzed IL1B and IL18 maturation and secretion in the extracellular milieu. Activation of NLRP3 inflammasome is also required for HMGB1 secretion. The active cytokines and HMGB1 stimulate inflammatory responses. Inflammasomes can also induce pyroptosis, an inflammatory form of programmed cell death. Under resting conditions, NLRP3 is autoinhibited. NLRP3 activation stimuli include extracellular ATP, reactive oxygen species, K(+) efflux, crystals of monosodium urate or cholesterol, amyloid-beta fibers, environmental or industrial particles and nanoparticles, cytosolic dsRNA, etc. However, it is unclear what constitutes the direct NLRP3 activator. Activation in presence of cytosolic dsRNA is mediated by DHX33. Independently of inflammasome activation, regulates the differentiation of T helper 2 (Th2) cells and has a role in Th2 cell-dependent asthma and tumor growth. During Th2 differentiation, required for optimal IRF4 binding to IL4 promoter and for IRF4-dependent IL4 transcription. Binds to the consensus DNA sequence 5'-GRRGGNRGAG-3'. May also participate in the transcription of IL5, IL13, GATA3, CCR3, CCR4 and MAF. As the sensor component of the NLRP3 inflammasome, plays a crucial role in innate immunity and inflammation.
Synonyms: PYRIN-containing APAF1-like protein 1; PYPAF1; NALP3; NACHT, LRR and PYD domains-containing protein 3; Cryopyrin; Cold-induced autoinflammatory syndrome 1 protein; CLR1.1; CIAS1; C1orf7; Angiotensin/vasopressin receptor AII/AVP-like
Gene: NLRP3
Target: Caterpiller protein 1.1 (NLRP3)
